Compounds and their targets, DrugCentral
Organism: Rattus norvegicus
Each line gives the genes, then the name.

Adra1b (pKi 5.97; gpcr); Adra1a (pIC50 5.19; gpcr) -> emetine
Adra1b (pKi 6.261; gpcr) -> roxithromycin
Adra1b (pKi 6.491; gpcr); Adra1a (pIC50 7.24; gpcr); Htr1a (pIC50 6.41; gpcr) -> labetalol
Adra1b (pKi 6.73; gpcr); Pgrmc1 (pKi 5.796; membrane receptor); Adra1a (pIC50 6.96; gpcr) -> dobutamine
Adra1b (pKi 7.046; gpcr); Adra1a (pIC50 6.25; gpcr) -> maprotiline
Adra1b (pKi 7.469; gpcr); Pgrmc1 (pKi 6.411; membrane receptor); Adra1a (pIC50 6.84; gpcr) -> pecazine
Adra1b (pKi 7.523; gpcr); Adra1a (pIC50 7.02; gpcr); Htr1a (pIC50 5.69; gpcr) -> dapiprazole
Adra1b (pKi 7.678; gpcr); Adra1a (pIC50 7.1; gpcr); Htr1a (pIC50 5.59; gpcr) -> promethazine
Adra1b (pKi 9.381; gpcr); Adra1a (pIC50 8.81; gpcr) -> doxazosin
Adra1d (pKi 8.46; gpcr) -> alfuzosin
Adra2b (pKi 6; gpcr); Htr1a (pIC50 6.15; gpcr); Nisch (pKi 7.11; unclassified) -> moxonidine
Adra2b (pKi 8.11; gpcr); Adra2c (pKi 8.11; gpcr); Adra2a (pKi 8.11; gpcr) -> nordefrin
Adra2b (pKi 8.32; gpcr) -> apraclonidine
Adrb1 (pIC50 6.22; gpcr); Adrb3 (agonist; pKi 5.3; gpcr) -> isoprenaline
Adrb1 (pKd 6.47; gpcr) -> practolol
Adrb1 (pKd 8.53; gpcr) -> betaxolol
Adrb3 (agonist; pKi 7.7; gpcr) -> carazolol
Adrb3 (pEC50 7.07; gpcr) -> vibegron
Agtr1 (pIC50 8.92; gpcr); Agtr1b (pIC50 8.92; gpcr) -> tasosartan
Agtr1b (pIC50 8.52; gpcr); Agtr1 (pKi 9.64; gpcr) -> telmisartan
Agtr1b (pIC50 8.62; gpcr); Agtr2 (antagonist; pIC50 9; gpcr); Agtr1 (pIC50 8.77; gpcr) -> saralasin
Agtr1b (pIC50 8.72; gpcr); Agtr1 (pIC50 8.47; gpcr) -> valsartan
Agtr1b (pIC50 9; gpcr); Agtr2 (pIC50 9; gpcr); Agtr1 (pIC50 9; gpcr) -> eprosartan
Agtr1b (pKi 8.44; gpcr); Agtr2 (pIC50 5.13; gpcr); Agtr1 (pKi 7.84; gpcr) -> losartan
Agtr1b (pKi 9.1; gpcr); Agtr1 (pIC50 8.89; gpcr); Agtr2 (pIC50 8.89; gpcr) -> irbesartan
Agtr1b (pKi 9.51; gpcr); Agtr1 (pIC50 9.4; gpcr) -> angiotensin II
Ak2 (pKi 4.1; kinase); Dnph1 (pKi 4.4; enzyme) -> adenosine phosphate
Akr1b1 (pIC50 4.09; enzyme) -> menadione sodium bisulfite
Akr1b1 (pIC50 4.21; enzyme) -> hymecromone
Akr1b1 (pIC50 4.25; enzyme); Akr1a1 (pIC50 4.3; enzyme); Akr1b7 (pIC50 4.25; enzyme) -> valproic acid
Akr1b1 (pIC50 4.89; enzyme) -> rutoside
Akr1b1 (pIC50 5.026; enzyme) -> chlorambucil
Akr1b1 (pIC50 5.388; enzyme); Nqo1 (pKi 9; enzyme) -> dicoumarol
Akr1b1 (pIC50 5.44; enzyme); Ptgs2 (pIC50 8; enzyme); Ptgs1 (pIC50 8.22; enzyme) -> indomethacin
Akr1b1 (pIC50 5.494; enzyme) -> tienilic acid
Akr1b1 (pIC50 5.667; enzyme) -> tolmetin
Akr1b1 (pIC50 5.89; enzyme) -> aceclofenac
Akr1b1 (pIC50 5.939; enzyme) -> ethacrynic acid
Akr1b1 (pIC50 6.362; enzyme); Abcb11 (pIC50 4.06; transporter) -> sulindac
Akr1b1 (pIC50 6.46; enzyme) -> tannic acid
